GO term: Mpp10 complex
Species: Candida albicans SC5314
Database: Gene Ontology annotations
Description: A protein complex that forms a subcomplex of the 90S preribosome. In S. cerevisiae, it is composed of Mpp10p, Imp3p and Imp4p.
Identifier: GO:0034457
Parent terms: is a nuclear protein-containing complex; part of nucleolus; part of 90S preribosome
Aspect: cellular component
Evidence codes: IBA biological aspect of ancestor

Genes annotated directly (3):
- MPP10 (rRNA-processing protein): part of, IBA
- CAALFM_CR00460CA (snoRNA-binding rRNA-processing protein): part of, IBA
- IMP4 (snoRNA-binding rRNA-processing protein): part of, IBA
